Human rhinovirus B79 2A
Homo sapiens, Enrichr library Virus-Host PPI P-HIPSTer 2020

Set type: human proteins that interact, or are predicted to interact, with a virus or viral protein
Resource: http://phipster.org/

Genes (16):
- STAT1 (signal transducer and activator of transcription 1)
- FN1 (fibronectin 1)
- YWHAE (tyrosine 3-monooxygenase/tryptophan 5-monooxygenase activation protein epsilon)
- YWHAG (tyrosine 3-monooxygenase/tryptophan 5-monooxygenase activation protein gamma)
- ARHGEF4 (Rho guanine nucleotide exchange factor 4)
- YWHAH (tyrosine 3-monooxygenase/tryptophan 5-monooxygenase activation protein eta)
- YWHAB (tyrosine 3-monooxygenase/tryptophan 5-monooxygenase activation protein beta)
- GRB2 (growth factor receptor bound protein 2)
- NPM1 (nucleophosmin 1)
- STAT3 (signal transducer and activator of transcription 3)
- BAG3 (BAG cochaperone 3)
- SUMO2 (small ubiquitin like modifier 2)
- YWHAZ (tyrosine 3-monooxygenase/tryptophan 5-monooxygenase activation protein zeta)
- SRC (SRC proto-oncogene, non-receptor tyrosine kinase)
- SFN (stratifin)
- YWHAQ (tyrosine 3-monooxygenase/tryptophan 5-monooxygenase activation protein theta)
